Breast_Russo08_229genes
Homo sapiens, GeneSigDB

Table 3. Genes differentially expressed in the breast epithelium of parous control women Abbreviations

Tissue: Breast
Study organism: Human
Platform: Custom cDNA Array
Source paper: PMID 18199711, Table31

Genes (158):
FBLN5, TWIST1, CNIH2, VPS13C, IGBP1, MFAP3, RBBP6, STON2, MAP1B, RDH11, ZSCAN25, RAPGEF6, ATRIP, EIF4A3, BIRC6, KCNIP3, TRAF1, TSN, AIMP1, HLF, CAPZA1, DOCK5, SNX11, DVL2, DBNDD2,
NTHL1, CEACAM4, RNF216, LAMC1, WARS2, LRP5, DUSP22, GRPEL2, PTPRC, RFXAP, CLTRN, ANXA5, DHDDS, DPP3, SETD1A, RAB27A, HOMER1, IRS1, DOP1B, GATAD2A, ANGPT2, GTF3C4, ACOX1, DPF2, TPM3,
TRPC4AP, FOXK2, RNF44, GEMIN2, AMY2B, PIAS1, THSD4, LOX, KATNA1, DLG5, RAP1B, ZNF786, DHX57, HOXD1, ZNF16, SLC19A3, TTC8, NCS1, SPEM1, ACSS1, SAE1, EFNB3, ESS2, GTF2B, DCTN1,
FCN1, RNLS, SMC2, TPR, PUS7, GSTT1, TRA2B, MPZL2, BAX, GRPEL1, EIF1AY, VPS50, PEPD, LACTB, POP7, EPHX1, HNRNPR, DBT, AL603926.3, TTYH1, PGRMC2, ZNF320, PTPN21, ZNF544, ID4,
BACE2, TTLL5, SSPN, VKORC1L1, ADGRE2, ZGLP1, FNBP4, PPP2R1B, RLIM, KLHL2, NPY1R, TLCD3A, UBR5, PHACTR1, APOO, DIS3L, BPTF, BAZ2A, HIPK2, DDX46, ZNF275, SUPT5H, BMS1, DOK5, GABRB3,
LTBP4, SESN3, ACSL3, ATE1, UBA1, ZACN, RAD51D, SEC62, TRADD, NAT2, BAG4, NRP1, TACC1, FAH, SEMA5A, KAT2B, GEMIN4, COL16A1, MBD3, MMGT1, ARMC1, MRPS16, BCL7A, PPM1F, PDCD5,
FBLN2, SOX3, SLC22A9, SHKBP1, SOX10, ORMDL1, TIA1, NRSN2
